tRNA(Ser) (uridine(44)-2'-O-ribose)-methyltransferase activity
Dictyostelium discoideum, Gene Ontology annotations

Catalysis of the reaction: Catalysis of the reaction: S-adenosyl-L-methionine + uridine44 in tRNASer = 2'-O-methyluridine44 in tRNASer + H+ + S-adenosyl-L-homocysteine.

Identifier: GO:0141101
Synonyms: tRNA(Ser) (uracil(44)-2'-O-)-methyltransferase activity; tRNA(Ser) (uridine(44)-2'-O-)-methyltransferase activity
Parent terms: is a tRNA (uridine) methyltransferase activity
Aspect: molecular function
Evidence codes: IEA electronic annotation

Genes annotated directly (1):
- DDB_G0269348 (hypothetical protein): enables, IEA
